Organism: Gallus gallus
Source: Gene Ontology annotations
Aspect: cellular component
Evidence codes: IBA biological aspect of ancestor; IEA electronic annotation; ISS sequence or structural similarity

Genes annotated directly (7):
- RPS27A (ribosomal protein S27a): part of, ISS
- RPS12 (ribosomal protein S12): part of, ISS; IEA
- RPS13 (ribosomal protein S13): part of, ISS; IBA; IEA
- RPS6 (ribosomal protein S6): part of, IEA; ISS
- UTP15: part of, IEA; ISS
- RPS17 (ribosomal protein S17): part of, ISS
- RPS19BP1 (ribosomal protein S19 binding protein 1): part of, IEA; ISS

Genes annotated directly: part of, IEA; IBA (7):
- FCF1 (FCF1 rRNA-processing protein)
- NOP14 (NOP14 nucleolar protein)
- NOP56 (NOP56 ribonucleoprotein)
- NOP58 (NOP58 ribonucleoprotein)
- UTP11
- UTP14A
- UTP23

Genes annotated directly: part of, IBA; IEA (18):
AATF, BMS1, EMG1, HEATR1, IMP3, IMP4, KRR1, MPHOSPH10, NAT10, NOL6, PWP2, RPS7, RRP9, UTP18, UTP20, UTP3, UTP4, UTP6

Genes annotated directly: part of, IEA (20):
WDR36, XRCC5, EXOSC10, DIMT1, NOL7, TBL3, DNTTIP2, RPS11, RPS16, RPS3A, RPS24, DHX37, PRKDC, PNO1, WDR43, WDR75, RPS28, RPS15A, FSAF1, RRP7A

Genes annotated directly: part of, IBA (6):
- DCAF13 (DDB1 and CUL4 associated factor 13)
- DIEXF (digestive organ expansion factor homolog (zebrafish))
- LOC100857859 (uncharacterized LOC100857859)
- NOC4L (nucleolar complex associated 4 homolog)
- NOL10 (nucleolar protein 10)
- PDCD11 (programmed cell death 11)

GO term: small-subunit processome
A large ribonucleoprotein complex that is an early preribosomal complex. In S. cerevisiae, it has a size of 80S and consists of the 35S pre-rRNA, early-associating ribosomal proteins most of which are part of the small ribosomal subunit, the U3 snoRNA and associated proteins.
Identifier: GO:0032040
Synonyms: small subunit processome; SSU processome
Parent terms: is a preribosome; is a nuclear protein-containing complex; part of nucleolus
